KIF13A (Homo sapiens): relations recorded in curated interaction databases

KIF13A interacts with ADAP1 (IntAct/DIP) [PMID 21057110]; AP1B1 (IntAct/BioGRID/HPRD) [PMID 11106728, 32296183]; AP1G1 (BioGRID/HPRD) [PMID 11106728]; AP1M1 (BioGRID/HPRD) [PMID 11106728]; AP1M2 (BioGRID) [PMID 33961781]; AP1S3 (BioGRID) [PMID 33961781]; AP2B1 (BioGRID) [PMID 34079125]; AP2M1 (IntAct/BioGRID) [PMID 26186194, 28514442, 33961781]; APEX1 (BioGRID) [PMID 28986522]; ASB7 (IntAct/BioGRID) [PMID 28514442, 33961781]; ATF7IP (BIND/IntAct/HPRD) [PMID 15231748]; BCAR1 (BioGRID) [PMID 22863883]; CCR1 (BioGRID) [PMID 33961781]; DISC1 (IntAct) [PMID 31413325]; DNAAF6 (IntAct/BioGRID) [PMID 25416956]; GRB2 (IntAct) [PMID 17474147]; GTF2H1 (HPRD) [PMID 10777215]; HNF1A (BIND) [PMID 14988562]; HUWE1 (IntAct/BioGRID) [PMID 26496610]; HYOU1 (BioGRID) [PMID 22863883]; IGF1R (IntAct/BioGRID) [PMID 35384245]; IMPDH2 (BioGRID) [PMID 34079125]; KIF20A (BioGRID) [PMID 31586073]; KIFBP (IntAct/BioGRID) [PMID 28514442, 33961781]; M6PR (HPRD) [PMID 11106728].
KIF13A interacts with NCK1 (IntAct) [PMID 17474147]; PFN1 (BioGRID) [PMID 34079125]; PIK3R1 (IntAct) [PMID 17474147]; PPP1CA (HPRD) [PMID 19094064]; PRC1 (BioGRID) [PMID 31586073]; RAB11A (BioGRID) [PMID 34079125]; RAB4A (BioGRID) [PMID 34079125]; SFN (IntAct/BioGRID) [PMID 36931259]; SMARCAD1 (BioGRID) [PMID 22863883]; SMC1A (BioGRID) [PMID 22863883]; STX6 (BioGRID) [PMID 34079125]; TRIM25 (BioGRID) [PMID 29117863]; TRIM55 (BioGRID) [PMID 31391242]; TRIM67 (BioGRID) [PMID 36215168]; USP7 (BioGRID) [PMID 36243803]; VIRMA (BioGRID) [PMID 29507755]; YWHAG (IntAct/BioGRID) [PMID 36931259].